Organism: Saccharomyces cerevisiae S288C
Source: Saccharomyces Genome Database phenotype annotations

Genes whose perturbation gives this phenotype (1):
- PLC1 (phosphatidylinositol phospholipase C): null, classical genetics PMID:11119723

Phenotype: utilization of nitrogen source: decreased (ornithine)
Parent terms: is a utilization of nitrogen source: decreased
